GO term: artery morphogenesis
Species: Gallus gallus
Database: Gene Ontology annotations
Description: The process in which the anatomical structures of arterial blood vessels are generated and organized. Arteries are blood vessels that transport blood from the heart to the body and its organs.
Identifier: GO:0048844
Synonyms: arterial morphogenesis; arteriogenesis
Parent terms: is a blood vessel morphogenesis; part of artery development
Child terms with annotated genes: aorta morphogenesis (11); coronary artery morphogenesis (3); pulmonary artery morphogenesis (3); pharyngeal arch artery morphogenesis (6); ductus arteriosus closure (2)
Aspect: biological process
Evidence codes: IEA electronic annotation

Genes annotated directly: involved in, IEA (6):
- ANGPTL3 (angiopoietin like 3)
- STRA6 (stimulated by retinoic acid 6)
- HES1 (hes family bHLH transcription factor 1)
- CHRD (chordin)
- HOXA1 (homeobox A1)
- GJA5 (gap junction protein alpha 5)

Further genes annotated to more specific terms (17):
A0A8V0XN14, A0A8V0XY91, BMP4, BMPR1A, BMPR2, DLL4, ETS2, JAG1, LRP2, MYLK, NOG, NOTCH1, PDGFRB, PROX1, RBPJ, TBX2, TGFB2
